# GOBP_ERBB2_ERBB4_SIGNALING_PATHWAY

Organism: Mus musculus
Source: MSigDB 2026.2.Mm, GO biological process

ERBB2-ERBB4 signaling pathway

Members (5):
Erbb2, Erbb4, Ereg, Hbegf, Nrg1

Exact source: GO:0038135
